kinetochore microtubule
Aspergillus nidulans FGSC A4, Gene Ontology annotations

Any of the spindle microtubules that attach to the kinetochores of chromosomes by their plus ends, and maneuver the chromosomes during mitotic or meiotic chromosome segregation.

Identifier: GO:0005828
Synonyms: pole-to-kinetochore microtubule
Parent terms: is a spindle microtubule
Aspect: cellular component
Evidence codes: IBA biological aspect of ancestor

Genes annotated directly (1):
- ANIA_09435 (uncharacterized protein): is active in, IBA
